Set: Spiro Compounds
Species: Homo sapiens
Database: Harmonizome dataset CTD Gene-Chemical Interactions
Description: A compound having one atom as the only common member of two rings. (Chemical Entities of Biological Interest Ontology, CHEBI_33599)
Link: http://ctdbase.org/detail.go?type=chem&acc=D013141
Set type: chemical
Association: gene-chemical associations by manual literature curation
Measurement: association by literature curation

Genes (13):
- BAK1 (BCL2 antagonist/killer 1)
- BCL2 (BCL2 apoptosis regulator)
- BCL2L1 (BCL2 like 1)
- BID (BH3 interacting domain death agonist)
- BIRC5 (baculoviral IAP repeat containing 5)
- CASP3 (caspase 3)
- CCND1 (cyclin D1)
- ICAM1 (intercellular adhesion molecule 1)
- JAK1 (Janus kinase 1)
- JAK2 (Janus kinase 2)
- MKI67 (marker of proliferation Ki-67)
- PARP1 (poly(ADP-ribose) polymerase 1)
- STAT3 (signal transducer and activator of transcription 3)
